Organism: Homo sapiens
Source: miEAA, NPInter precursor

microRNAs (1):
hsa-mir-99a

microRNA set: ZBTB4
